Set: PMC9710780-pone.0278155.s001.xlsx-Up-reg DEG-L5
Species: Homo sapiens
Database: Enrichr library Rummagene signatures
Study: PMC9710780
Set type: gene sets mined from supplementary tables of open-access papers
Resource: https://rummagene.com/

Labelled up (126):
- ADAMTS2 (ADAM metallopeptidase with thrombospondin type 1 motif 2)
- ADGRB3 (adhesion G protein-coupled receptor B3)
- AHSA1 (activator of HSP90 ATPase activity 1)
- ANO6 (anoctamin 6)
- APP (amyloid beta precursor protein)
- ARHGAP10 (Rho GTPase activating protein 10)
- ARID5B (AT-rich interaction domain 5B)
- BBS9 (Bardet-Biedl syndrome 9)
- BNIP3L (BCL2 interacting protein 3 like)
- CACNA2D1 (calcium voltage-gated channel auxiliary subunit alpha2delta 1)
- CACNA2D3 (calcium voltage-gated channel auxiliary subunit alpha2delta 3)
- CAPS2 (calcyphosine 2)
- CBLN2 (cerebellin 2 precursor)
- CDH18 (cadherin 18)
- CDH8 (cadherin 8)
- CERS6 (ceramide synthase 6)
- CHN1 (chimerin 1)
- CLASP1 (cytoplasmic linker associated protein 1)
- CLU (clusterin)
- CLVS2 (clavesin 2)
- CNKSR2 (connector enhancer of kinase suppressor of Ras 2)
- CNTN1 (contactin 1)
- COLGALT2 (collagen beta(1-O)galactosyltransferase 2)
- CTBP2 (C-terminal binding protein 2)
- CXXC4 (CXXC finger protein 4)
- DHFR (dihydrofolate reductase)
- DHFR2 (dihydrofolate reductase 2)
- DMD (dystrophin)
- DNAJB1 (DnaJ heat shock protein family (Hsp40) member B1)
- DNM3 (dynamin 3)
- EEF1A2 (eukaryotic translation elongation factor 1 alpha 2)
- EFR3A (EFR3 homolog A)
- FAM13A (family with sequence similarity 13 member A)
- FCHO2 (FCH and mu domain containing endocytic adaptor 2)
- FGF14 (fibroblast growth factor 14)
- FKBP3 (FKBP prolyl isomerase 3)
- FKBP8 (FKBP prolyl isomerase 8)
- GABRB1 (gamma-aminobutyric acid type A receptor subunit beta1)
- GAPDH (glyceraldehyde-3-phosphate dehydrogenase)
- GHR (growth hormone receptor)
- GNAS (GNAS complex locus)
- GPC5 (glypican 5)
- GREB1L (GREB1 like retinoic acid receptor coactivator)
- GRIA4 (glutamate ionotropic receptor AMPA type subunit 4)
- GRIP1 (glutamate receptor interacting protein 1)
- H1-10 (H1.10 linker histone)
- HPCAL1 (hippocalcin like 1)
- HSPA1B (heat shock protein family A (Hsp70) member 1B)
- INO80D (INO80 complex subunit D)
- IQCJ-SCHIP1 (IQCJ-SCHIP1 readthrough)
- ITGA8 (integrin subunit alpha 8)
- KCNF1 (potassium voltage-gated channel modifier subfamily F member 1)
- KCNQ5 (potassium voltage-gated channel subfamily Q member 5)
- LINGO1 (leucine rich repeat and Ig domain containing 1)
- LMO4 (LIM domain only 4)
- LRBA (LPS responsive beige-like anchor protein)
- LRMDA (leucine rich melanocyte differentiation associated)
- LRRIQ1 (leucine rich repeats and IQ motif containing 1)
- LRRTM3 (leucine rich repeat transmembrane neuronal 3)
- LSAMP (limbic system associated membrane protein)
- MACROD2 (mono-ADP ribosylhydrolase 2)
- MAGI3 (membrane associated guanylate kinase, WW and PDZ domain containing 3)
- MAP1A (microtubule associated protein 1A)
- MAP2K4 (mitogen-activated protein kinase kinase 4)
- MAPK10 (mitogen-activated protein kinase 10)
- MAPK8IP2 (mitogen-activated protein kinase 8 interacting protein 2)
- MAPRE2 (microtubule associated protein RP/EB family member 2)
- MBNL1 (muscleblind like splicing regulator 1)
- MEIS2 (Meis homeobox 2)
- MIB1 (MIB E3 ubiquitin protein ligase 1)
- MYT1L (myelin transcription factor 1 like)
- NAA16 (N-alpha-acetyltransferase 16, NatA auxiliary subunit)
- NALF1 (NALCN channel auxiliary factor 1)
- NCDN (neurochondrin)
- NEGR1 (neuronal growth regulator 1)
- NEK7 (NIMA related kinase 7)
- NXN (nucleoredoxin)
- OGFRL1 (opioid growth factor receptor like 1)
- OSBPL1A (oxysterol binding protein like 1A)
- PDS5B (PDS5 cohesin associated factor B)
- PELI2 (pellino E3 ubiquitin protein ligase family member 2)
- PKP4 (plakophilin 4)
- PLCB4 (phospholipase C beta 4)
- PLEKHA5 (pleckstrin homology domain containing A5)
- PLXDC2 (plexin domain containing 2)
- PNISR (PNN interacting serine and arginine rich protein)
- PPARG (peroxisome proliferator activated receptor gamma)
- PRDX6 (peroxiredoxin 6)
- PRKG1 (protein kinase cGMP-dependent 1)
- PRRT1 (proline rich transmembrane protein 1)
- PTPRU (protein tyrosine phosphatase receptor type U)
- QKI (QKI, KH domain containing RNA binding)
- RAB8B (RAB8B, member RAS oncogene family)
- RALGPS2 (Ral GEF with PH domain and SH3 binding motif 2)
- RANGAP1 (Ran GTPase activating protein 1)
- RAPGEF2 (Rap guanine nucleotide exchange factor 2)
- RARB (retinoic acid receptor beta)
- RASGEF1B (RasGEF domain family member 1B)
- RASGRF2 (Ras protein specific guanine nucleotide releasing factor 2)
- RERG (RAS like estrogen regulated growth inhibitor)
- RFX3 (regulatory factor X3)
- RHOBTB3 (Rho related BTB domain containing 3)
- ROBO1 (roundabout guidance receptor 1)
- RPRM (reprimo, TP53 dependent G2 arrest mediator homolog)
- SDK1 (sidekick cell adhesion molecule 1)
- SH3GL2 (SH3 domain containing GRB2 like 2, endophilin A1)
- SLC26A3 (solute carrier family 26 member 3)
- SLIT2 (slit guidance ligand 2)
- SNX31 (sorting nexin 31)
- SPOCK3 (SPARC (osteonectin), cwcv and kazal like domains proteoglycan 3)
- SRGAP1 (SLIT-ROBO Rho GTPase activating protein 1)
- STARD13 (StAR related lipid transfer domain containing 13)
- TCF4 (transcription factor 4)
- TENM2 (teneurin transmembrane protein 2)
- TFDP2 (transcription factor Dp-2)
- TJP1 (tight junction protein 1)
- TPD52L1 (TPD52 like 1)
- TSHZ1 (teashirt zinc finger homeobox 1)
- TSPYL1 (TSPY like 1)
- TSPYL6 (TSPY like 6)
- UBR5 (ubiquitin protein ligase E3 component n-recognin 5)
- UNC5D (unc-5 netrin receptor D)
- WHRN (whirlin)
- YPEL1 (yippee like 1)
- ZBTB18 (zinc finger and BTB domain containing 18)
- ZMAT4 (zinc finger matrin-type 4)
